GOBP_REGULATION_OF_ATPASE_COUPLED_CALCIUM_TRANSMEMBRANE_TRANSPORTER_ACTIVITY
Homo sapiens, MSigDB 2026.2.Hs, GO biological process

regulation of ATPase-coupled calcium transmembrane transporter activity

Exact source: GO:1901894

Members (5):
- PLN (phospholamban)
- TLR9 (toll like receptor 9)
- SLN (sarcolipin)
- ATP2A1 (ATPase sarcoplasmic/endoplasmic reticulum Ca2+ transporting 1)
- STRIT1 (small transmembrane regulator of ion transport 1)
